Transcription factor: SALL4 (spalt like transcription factor 4)
Species: Homo sapiens
Database: ChEA3 tissue library, retina
Content: genes co-expressed with the factor in samples of this tissue

Co-expressed genes (300):
PDE3B FER1L5 CD6 MTARC1 METTL2B TFAP4 KLRG1 XRCC2 AC007326.1 ESR2 CATSPERB CATIP ADAT2 RP11-444E17.6 LIN28A LAX1 FHAD1 CTD-2206N4.4 RP11-849H4.2 PRDM14 CD22 ENPP7P8 CCDC38 IZUMO1 VWA5B1
SFXN2 NOX5 CDKL1 ACSBG1 AC027612.3 VENTX BIN2P1 C2orf92 TEX35 RP11-15J10.8 AC156455.2 GPR132 CEP164P1 GLB1L3 ZNF969P PLA2G4F CTD-2651B20.5 FLJ42102 RHBG ACOXL PLG AL365202.1 SPINK9 CIMIP5 APELA
PDE10A LCN15 CC2D2B RP11-820K3.3 ZC3H12D METTL8 TCEANC2 AC007040.11 ADRB3 TSEN2 ESYT3 CASP16P RP11-286N22.8 TMPRSS12 PTPRVP IBA57 TMEM213 P2RX7 MARVELD3 PRAM1 AC010980.2 INMT PDE4C GK5 ARHGEF38
RP11-333E13.4 IRGM HOXB13 RP11-646I6.3 FCRL3 ACBD7 OAZ3 MIA2 PZP2P KIAA2012 LHFPL5 SNTN ALG14 DELEC1 EFCAB3 ABCB4 FAM153CP PTGIR POU5F2 AC004076.7 SLC25A45 SPP2 STK31 PCDHB1 NANOG
MCM9 C5AR2 HMGN1P10 OPRM1 ANKUB1 FUT1 KHDC1 F2RL3 OR7D2 RP11-453N18.1 RHD DNAJB13 C1QTNF9 PLAC8 RP11-484L7.1 OTOA CHST5 IDO2 GBP6 ZBTB8B TMEM78 CYP4F3 KLLN MTND2P5 AC138517.6
CHP2 AC136289.1 ZNF556 AC008914.1 SLC22A25 RP11-551L14.4 HTR3B GTSF1 CTSE GBP5 NANOGP1 TAMM41 ZNF273 ZBTB25 ASZ1 FAM186A ZC3H8 SLC1A6 CTSW TMEM236 KYNU RP11-15G8.1 ZNF80 BNIP3P28 USHBP1
RP11-111M22.2 ASB4 MPLKIP LRRC74B AP002962.1 CFL1P1 SPRYD4 NEK5 UBE3D SPN NOS1 CTCFL SUCLG2P4 AMD1P4 MTCYBP14 PTGES3L PGBD4 C15orf40 DLEU1 KCTD19 ZNF620 SULT1C5P ECEL1P2 ATP6V0A2 DUSP19
MARCKSL1P2 SLC25A34 FFAR2 GSDMA FCRL1 RP11-229P13.2 ABHD18 IL12RB1 MORN3 POLR2J2 CA5A TMEM105 FFAR4 TECRL STMND1 CFAP251 CH17-60O17.11 IGHVII-44-2D SRD5A1 REDIC1 HSP90AB7P SERPINA10 C12orf60 ARL11 NIBAN3
AGXT CLEC2D CYP4A11 HSPBAP1 CLEC3A TAF8 CCDC198 FABP2 C4orf17 PATE2 GABPB2 DPPA4 CARINH GPR141 PABPC1P11 EXOC3L4 TTC6 RP11-382D8.5 CTB-159G17.3 RP11-9J18.1 TTC16 RP11-823P9.3 NOTO PAXIP1 AC008132.13
RILPL2 CENPL DHODH DIPK2B ADGRD1 SH2D3A TTC34 TBC1D7 RP11-153I24.5 GTF2IP11 CTD-2369P2.10 HMGB1P39 NXNL2 RP11-44D5.1 TMC7 RP3-454G6.2 RDH16 FAM111B SMIM31 C2orf81 SCML4 EFCAB5 B4GALNT2 CTC-539A10.7 SPDYE11
SKP2 SHISAL2A RP11-386I23.1 BCL2L15 PRSS3 LY6G6E SLC30A3 SIGLEC8 DNTTIP2 MPIG6B CCDC83 RFX4 CCDC150 RP11-266I3.1 IL5RA RP11-175B9.2 RP11-98J23.1 AC005281.1 XKR5 LINC00680 SMIM12 MYCBPAP NUCLEOLINP1 RP11-226E21.4 PLA2G4D
RP11-484L7.2 ADGRD2 RAD51B TRIM73 RPL7L1P10 RASEF ZNF169 NCMAP ZFP42 EFCAB11 CYP1A2 TRNT1 ASB18 SERTAD4BP UGT2A1 ZNF850 EFCAB10 RP5-1198O20.5 RP11-308D16.2 NBPF9 TLR10 CLEC1A ZNF26 GSTT4 CCN6
